Organism: Rattus norvegicus
Source: Gene Ontology annotations
Aspect: biological process
Evidence codes: IDA direct assay; IEA electronic annotation; ISO sequence orthology

Genes annotated directly (2):
- Cyp11b3 (cytochrome P450, family 11, subfamily b, polypeptide 3): involved in, IEA; ISO
- Cyp21a1 (cytochrome P450, family 21, subfamily a, polypeptide 1): involved in, IDA PMID:19665544; IEA; ISO

Further genes annotated to more specific terms (4):
Cacna1h, Cyp11b1, Cyp11b2, Cyp11b2l1

GO term: mineralocorticoid biosynthetic process
The chemical reactions and pathways resulting in the formation of mineralocorticoids, hormonal C21 corticosteroids synthesized from cholesterol.
Identifier: GO:0006705
Synonyms: mineralocorticoid anabolism; mineralocorticoid biosynthesis; mineralocorticoid formation; mineralocorticoid synthesis
Parent terms: is a mineralocorticoid metabolic process; is a hormone biosynthetic process; is a steroid hormone biosynthetic process
Child terms with annotated genes: aldosterone biosynthetic process (5)
